gene expression (GO:0010467)
Caenorhabditis elegans, WormEnrichr library GO Biological Process AutoRIF

Set type: genes linked to the term through PubMed papers that mention both

Genes (29):
- akt-1 (Serine/threonine-protein kinase akt-1)
- daf-1 (Cell surface receptor daf-1)
- daf-14 (Smad-related protein daf-14)
- daf-28 (uncharacterized protein)
- daf-3 (Smad protein daf-3)
- daf-5 (Ski protein homolog)
- daf-8 (Smad protein daf-8)
- dlk-1 (Mitogen-activated protein kinase kinase kinase dlk-1)
- ifa-1 (Intermediate filament protein A;Intermediate filament protein ifa-1)
- ifa-3 (Intermediate filament protein ifa-3)
- ifa-4 (Intermediate filament protein ifa-4)
- ifb-1 (Intermediate filament protein ifb-1)
- ifb-2 (Intermediate filament protein ifb-2)
- ifc-1 (Intermediate filament protein ifc-1)
- ifc-2 (IF rod domain-containing protein;Intermediate Filament, C;Intermediate filament protein ifc-2)
- ifd-1 (Intermediate filament protein ifd-1)
- ifd-2 (Intermediate filament protein ifd-2)
- ifp-1 (Intermediate filament protein ifp-1)
- ins-1 (Insulin-like peptide INSL5)
- ins-17 (Insulin-like peptide 17)
- ins-18 (INSulin related)
- ins-4 (putative insulin-like peptide beta-type 1)
- ins-6 (putative insulin-like peptide beta-type 5)
- ins-7 (Insulin-like peptide 7;putative insulin-like peptide beta-type 4)
- ist-1 (IRS-type PTB domain-containing protein)
- mec-4 (Degenerin mec-4)
- mua-6 (Intermediate filament protein ifa-2)
- nhr-86 (Nuclear hormone receptor family member nhr-86)
- unc-3 (Transcription factor unc-3)
